PMC5390468 F2
Homo sapiens, Enrichr library PFOCR Pathways 2023

Study: PMC5390468
Set type: genes read from a pathway figure of a published paper
Resource: https://pfocr.wikipathways.org/

Genes (10):
BAMBI, DAXX, FST, INHA, LTBP1, NOG, SMAD3, TOB1, ZBTB17, ZFYVE16
